Organism: Rattus norvegicus
Source: Rat Genome Database, Mammalian Phenotype annotations

Genes whose perturbation gives this phenotype (1):
- Plau (plasminogen activator, urokinase): PMID:23018346

Further genes annotated to more specific terms (23):
- Pmch (pro-melanin-concentrating hormone)
- Fmr1 (fragile X messenger ribonucleoprotein 1)
- Gja8 (gap junction protein, alpha 8)
- Atp7b (ATPase copper transporting beta)
- Glp1r (glucagon-like peptide 1 receptor)
- Cp (ceruloplasmin)
- Nfe2l2 (NFE2 like bZIP transcription factor 2)
- Abcb1a (ATP binding cassette subfamily B member 1A)
- Lep (leptin)
- Lepr (leptin receptor)
- Smad3 (SMAD family member 3)
- Zbtb16 (zinc finger and BTB domain containing 16)
- Apoa4 (apolipoprotein A4)
- Ldlr (low density lipoprotein receptor)
- Hsd11b2 (hydroxysteroid 11-beta dehydrogenase 2)
- Ilk (integrin-linked kinase)
- Abcc8 (ATP binding cassette subfamily C member 8)
- Pparg (peroxisome proliferator-activated receptor gamma)
- P2ry2 (purinergic receptor P2Y2)
- Bscl2 (BSCL2 lipid droplet biogenesis associated, seipin)
- Nr1h4 (nuclear receptor subfamily 1, group H, member 4)
- Cdkn1b (cyclin-dependent kinase inhibitor 1B)
- Cyp2j4 (cytochrome P450, family 2, subfamily j, polypeptide 4)

Phenotype: abnormal liver morphology
any structural anomaly of the bile-secreting organ that is important for detoxification, for fat, carbohydrate, and protein metabolism, and for glycogen storage
Identifier: MP:0000598
Synonyms: abnormal hepatic morphology
Parent terms: is a abnormal hepatobiliary system morphology
Child terms with annotated genes: hepatic steatosis (2); abnormal liver copper level (1); liver fibrosis (3); abnormal liver size (9); abnormal liver iron level (2); abnormal liver parenchyma morphology (2); increased liver free fatty acids level (1); abnormal liver cholesterol level (4); abnormal liver glycogen level (1); abnormal liver triglyceride level (8); abnormal liver malondialdehyde level (1); abnormal liver superoxide dismutase level (1)
